muramyl dipeptide binding
Rattus norvegicus, Gene Ontology annotations

Interacting selectively and non-covalently, in a non-covalent manner, with muramyl dipeptide; muramyl dipeptide is derived from peptidoglycan.

Identifier: GO:0032500
Parent terms: is a monocarboxylic acid binding; is a carbohydrate derivative binding
Aspect: molecular function
Evidence codes: IDA direct assay; IEA electronic annotation; ISO sequence orthology

Genes annotated directly (1):
- Nod2 (nucleotide-binding oligomerization domain containing 2): enables, IDA PMID:16973131; IEA; ISO
